GO term: protein localization to cytoplasmic microtubule plus-end
Species: Sus scrofa
Database: Gene Ontology annotations
Description: A process in which a protein is transported to, or maintained in, a location at a cytoplasmic microtubule plus-end.
Identifier: GO:1904518
Synonyms: protein localisation in cytoplasmic microtubule plus-end; protein localisation to cytoplasmic microtubule plus-end; protein localization in cytoplasmic microtubule plus-end
Parent terms: is a protein localization to microtubule plus-end; is a protein localization to cytoplasmic microtubule
Aspect: biological process
Evidence codes: IEA electronic annotation

Genes annotated directly (1):
- ABL1 (ABL proto-oncogene 1, non-receptor tyrosine kinase): involved in, IEA
